peroxisome proliferator activated receptor signaling pathway (GO:0035357)
Mus musculus, miEAA, GO Annotations indirect mature

microRNAs (9):
mmu-miR-129-5p mmu-miR-146a-5p mmu-miR-190a-5p mmu-miR-27a-3p mmu-miR-27b-3p mmu-miR-297a-5p mmu-miR-758-3p mmu-miR-7b-5p mmu-miR-9-5p
